Organism: Arabidopsis thaliana
Source: Plant Cistrome DAP-seq (O'Malley et al. 2016)
Assay: DAP-seq on PCR-amplified, unmethylated leaf genomic DNA
Peaks: 3767
Target rule: peak summit from 1,000 bp upstream to 200 bp downstream of the gene start

Genes with a peak near their start (1414):
AT2G01020, AT3G01860, AT1G11540, ABCI21, AT5G50780, RECA1, AT5G26262, AT4G01328, AT5G53750, AT5G44450, AT4G10740, LINC2, PSAO, AT4G17920, AT1G15825, NATA1, UBC10, AT1G02960, AT2G04090, SWI3C, AT4G39795, SDH2-2, AT1G47497, MURE, MIR777,
AT2G35920, AT5G38220, AT2G37362, AT3G55720, EMB2369, NAP12, COL5, ISPF, TET3, AT1G09730, AT2G48000, AST91, NRAMP3, AT2G16760, AT5G67090, AT3G14075, GLT1, AT1G02370, AT3G02420, AT4G02655, AT4G31441, AT5G67455, STE1, AT2G47960, FH4,
CIPK18, AT5G10710, AT2G38695, AT5G28040, AT3G48760, GAUT3, DHS1, AT1G76200, AT5G49430, SAR3, AT2G43235, STN8, KEA4, AT3G29300, AT3G51870, AT3G18880, AT4G26310, AT3G56120, AT2G39280, AT1G05380, AT3G52765, AT3G01720, AT5G60680, PSAT1, AT1G34580,
AT5G20660, PRD1, AT3G24860, NAP7, AT5G10340, ABCB28, GNL1, AT1G16740, AT1G20100, AT2G24060, ATE1, EXO70H4, AT1G71850, AT5G53440, BTF3, AtCDC48C, AT5G19025, AT5G14850, AT1G36150, AT1G21070, PME38, SMT1, AT1G03810, AT4G17453, PDIL5-1,
EIF4B1, PP2-B11, MAML-4, TAFII21, CIB22, AT4G33560, AK-LYS1, AT2G43780, AT1G52510, AT5G49435, CYP81F3, ENODL17, UBP5, AT2G48080, AT5G64320, AT1G47380, AT5G41450, XDH2, AT5G57480, HAC2, SAC3B, AT5G02220, XIA, AT2G04170, AT1G06840,
LSM1B, FLA17, AT1G04445, AT4G02160, AT3G17152, AT4G16215, AT3G07910, AT2G30560, RHA3B, VATG3, AT2G40935, AT3G21215, AT1G78040, MSL4, AT5G14011, ARP6, BETA-OHASE 1, AT1G63980, AT1G74929, AT5G24165, SPPL4, NDL3, QUA1, AT5G24500, AT2G16365,
MAPKKK21, SECE1, AT1G64260, AT1G09280, PEX5, MBF1C, LBD4, ENO1, NHL3, GAMMA CAL2, MIF3, AT5G07960, AT3G45638, AT2G21690, AT4G06490, GSL05, GSL1, AT5G62200, AT3G04350, XT1, AT5G02615, SPL2, NF-YB11, AT3G06970, AT5G58980,
NRPA1, ATPC2, AT3G25210, AT5G25080, AT1G30800, AT5G03345, NEK3, PRA1.B1, ERF10, AT4G18460, AT1G69430, AT1G32570, AT3G09735, EMB2730, AT5G13350, AT4G37660, AT2G01010, AT2G46662, AT4G33660, AT4G37280, IAA7, AT5G27510, AT5G04170, AT3G03370, XXT4,
AT4G02040, MAPR2, AT3G02080, EXO84B, AT2G32000, AT3G02740, AGY1, MUR1, ORS1, AT5G01881, AT4G39720, AT1G10980, AT5G40500, AT3G07115, AT5G59613, AT3G28200, PRMT10, AAT, AT3G62200, AT1G04330, AT5G11960, AT3G11591, cycp3;1, PLAT1, EDA9,
AT1G48590, MAK10, AT5G41940, NTRB, TPR3, ABI5, AT3G51570, MAC5A, AT4G30097, AT4G02370, AT1G04945, AT3G10986, AT1G47280, STT3A, AT5G58990, AT5G40620, AT2G31018, AT3G27330, AT1G26160, FLU, CAT5, AT5G42770, SCL8, AT2G44870, PLS,
WOX14, AT4G15830, AT1G19680, AT2G13840, AT1G20580, AT2G36090, GAD2, AT4G30100, SIR, AT5G16860, GDU4, AT3G48810, AT5G23920, AT3G48460, AT2G19630, ATERDJ3A, AT4G21820, AT1G15830, AT2G45520, PHB3, ATZW10, ALKBH2, AT2G26470, AT3G01705, SGT1B,
KCS11, ROXY2, AT1G27570, AT3G08920, AT1G14345, SIP3, AT1G17640, AT4G18465, AT5G22150, AT1G09010, UGT78D3, BSK10, AT5G14860, AT4G11870, AT5G55350, AT1G27880, AT2G47340, BAP2, PRSL1, ALS3, XID, ASHR2, DPMS1, AT4G10140, AT3G13500,
APT5, AT3G48800, AT3G48070, AT3G04650, AT4G09649, bZIP16, SOS5, AT3G56830, AT2G14860, AT5G67170, AT3G26130, AT1G49980, ORG1, AT1G32780, AT3G57780, DAU2, RPE, J20, ESE1, GCL1, PIP1;5, AT4G16490, AT5G45210, AT5G54300, 2-Cys Prx B,
AT3G59540, NF-YC13, AT1G17350, FAS2, PP2-B10, FBH1, CHI, AT5G38370, AT4G13970, EIF2, AT4G04925, AT4G39930, E2F3, ABCB29, AT5G27730, AT2G36430, AT3G26950, AT3G24510, AT5G49690, POM1, AT3G58660, AT2G22530, CYP97A3, AT2G33690, AT1G05080,
RECQ4A, AT4G24231, AT1G02540, DRB4, AT4G02820, SP1L4, AT1G73050, AT3G43623, CPD, EMB2795, AT2G46900, MDAR6, SIP4, AT3G01060, BIO1, AT1G62790, AT1G43245, RMF, AT3G23970, AT4G13010, CXE20, CSLB01, AT1G09520, AT3G44070, LHCB6,
AT1G76185, HXK2, AT3G48490, AT5G54970, GH3.1, AT2G18917, MKK7, ABO5, BHLH92, AMT1;1, AT3G27630, AT2G18900, AT2G39020, AT3G01210, PAP9, AT5G22140, CDC48C, AT5G01170, Tic20-I, SBPASE, AT5G49138, AT5G64572, AT1G48750, AT2G41178, AT4G15820,
NRT1.1, AT2G17860, SQE2, AT1G14960, RAP, CAT6, AT1G71900, AT5G19050, AT5G06280, AT1G77122, AT3G05570, AT4G34265, AT5G04160, AT5G11580, AT3G03341, GEK1, MEI1, AT5G51440, TAR1, AKN2, UGE5, GATL2, AT1G31150, AT5G04910, AT3G10530,
AT3G44830, VPS45, AT3G12260, TLP8, CINV1, AT5G10700, AT2G40765, ARF6, AT5G05710, AT1G01810, AT3G18535, AT1G31790, ICK1, TMN7, RALF23, AT3G17030, ACBP3, LPA66, ATRPAC42, AT2G41120, AT3G56130, AT1G80745, AT2G45530, AT3G41768, ENODL14,
AT5G16340, AT4G21140, AT4G11270, AT1G11850, AT2G01021, AT3G14120, UGT71B8, AT1G23410, AT5G47830, AT1G47900, EC1.5, SIGF, AT3G57570, AT2G02370, PDE312, CPSF30, AT2G45161, AT2G02400, AT2G44860, AT3G24600, LEW3, AT5G37490, AT2G40010, IMD3, SDH7,
AT4G12600, AT1G09995, AT5G67411, DRT102, AT1G55000, PRMT3, AT5G40860, AT4G03100, MBF1A, AT5G19900, ATVPS33, AT3G02645, TIC55-II, BZO2H1, AGO2, AT1G14450, LAS, AT1G65080, AT3G12345, AT2G26120, ENODL19, ACD11, AT1G71180, AT4G29000, AT3G51010,
B73, AT2G32600, CPK16, DHNAT2, AT3G10030, AT3G20390, AT3G18250, AT3G48120, AT5G22340, AT3G09430, SPDS2, AT1G23390, MLO3, TIL1, AT1G54700, AT3G60410, AT5G38980, PUM13, AT1G44414, AT5G64730, OVA5, AT2G21780, AT5G47030, AT3G58140, AT3G23750,
AT5G04790, AT1G73110, AT3G29330, AT3G19520, AT1G71350, AT1G78780, WPP1, AT1G03150, AT2G16890, AT1G74370, IQD27, AT3G44006, AT1G55880, AT2G41760, AT1G65020, AT3G27340, RALFL25, AT1G63240, AT2G42450, AT5G54100, NP2, TAF15b, HVA22K, SEC15B, AT1G29951,
AGL93, EXO70G2, AT4G15120, AT5G39020, AT3G21755, AT5G11230, AT3G61010, AT5G58530, AT3G09505, AT1G51550, AT3G09630, AT3G41761, AT1G62422, UMAMIT43-psi, CDPK1, P5CS1, AT3G26110, AAP8, AT1G56180, AT4G15810, SKOR, AT1G71280, AT3G18230, E1 ALPHA, AT3G04500,
AT3G15780, AT5G43590, MS5, AT2G38240, SKS1, WRKY58, AT3G19274, MAPKKK18, AT3G55570, AT2G17970, AT1G32420, AT1G20370, ZAT, AT-HSFA5, RABE1e, AT5G56050, NIT3, AT5G18210, AT5G38212, TRM10, SYNC3, EMB2219, UBC37, emb1473, RIN1,
AVA-P4, AT1G21528, AT1G25530, AT4G17760, CCR1, AT1G14225, AT4G13720, AT3G07120, AME3, PAA1, AT3G14480, ERL2, AT1G60760, AT5G53590, AGT2, AT3G06890, RKP, EMB2421, AT5G51920, AT5G38720, MGT4, AT3G41762, AT1G14780, AT3G52960, AT3G26010,
AT2G33550, AT1G64830, AT1G55890, AT4G39404, EMB3143, FOLT1, TIF3H1, AT2G44255, AT4G29390, AT1G76020, AT3G45880, MIR864, ABCI17, PP2-B1, ABCG5, AT1G19190, AT1G16220, GCL2, MYB120, AT1G18680, ATPUP13, AT5G02090, AT3G45770, AT2G34530, OEP16-1,
AT2G04235, SDHAF2, AT4G13820, AT5G65180, VPS35C, AT1G77940, SRS2, AT4G31420, PSAD-2, AT1G04200, PGL34, LRX3, AT4G21660, KCO3, AT2G13440, AT1G79070, FBA4, AT1G61770, AT2G21130, AT1G16445, AT1G34315, AT1G73320, NDF5, CCD7, AT1G72340,
DBE1, AT5G11000, PIN1, AT3G13594, AT5G16410, GPP1, AT5G07950, AT5G10350, IMD2, AT2G34700, AT3G28330, AT1G75000, AT1G51650, AT3G55795, EMB2752, FACE2, AT4G14240, ORG4, AT2G24945, AT1G80325, AT3G58360, AT5G24460, AT1G11640, SUC9, AT1G74770,
AT3G55680, AT1G47530, AT1G47271, MPK17, AT5G03090, AT2G22270, AT5G14230, RUG3, ABCB12, AT1G22890, AT5G16235, XIB, SK13, AT5G45910, PRP39, AT1G33330, FER2, AT5G63690, AT3G52730, AT5G05370, VAR3, AT2G41231, AT3G19630, RAD23A, AT5G42120,
AT4G01040, AT1G77680, AT5G67020, AT1G72160, ASG3, LARP6c, FTRA1, AT4G19190, AT2G46308, AT5G58610, AT4G24130, CBL3, AT4G10630, AT5G01910, BGLU46, AT3G08910, AT1G70650, MUR3, AT1G67792, UMAMIT2, GulLO1, VHA-A3, AT2G32240, AT2G01480, AT5G23130,
NAGS2, MC1, AT3G52860, AT4G14170, AT1G19960, TAT3, AT3G59980, AT1G73750, AT2G28600, RPA2, WTF1, AT3G55690, AT1G13910, AT5G59770, AT1G49380, PDS1, AT4G23930, AT3G09060, TED7, MGT9, TOM40, AT2G30320, AT3G03280, SFGH, MPK3,
APX3, AT4G07950, AT5G02960, AT3G26610, alpha-ADR, AT5G21378, AT2G20920, AT5G13340, MED22B, AT3G10526, AT2G42320, RLP45, AT3G13740, AT4G25170, ROS3, AT1G19470, TOM22-V, emb2737, ASA2, MKK5, NIR1, AT5G49560, AT2G39415, AT1G70150, GLN1.3,
AT5G34869, AT2G45315, LSF1, ATPD, AKINBETA1, WRKY35, AT2G18520, AT2G16586, EXL2, FRI, AT3G60380, CUL3B, MYB12, AT5G26890, AT5G53850, LSU3, UGT85A5, NDL1, RABA1g, AT1G05060, AT3G26720, PAD2, HKL3, AT1G49650, FRL2,
EYE, SNRK2.1, AT1G29952, AT4G29310, AT2G28460, AT1G79075, AT5G60700, RHA3A, BPA1, AT1G74300, AT1G67785, MYB96, AT3G01323, PTM, AT5G37485, AT5G08720, AT2G06960, AT1G51990, AT4G04760, AT3G15520, AT3G27120, AT3G51560, AT5G24000, AT2G43340, AT5G55060,
AT1G74240, AT2G42170, UGT75B1, LSU1, AT4G11655, SR34b, AT5G49110, GH9A1, AT5G27410, NHX8, RPT4A, AT1G20310, AT2G24410, AT2G41225, sks5, MAA3, NAM, Y14, LPPbeta, RLK902, NTT, AT2G38690, AT4G31890, CLE42, AT2G04100,
AT1G66820, AT4G34910, AT1G13350, GTR2, AT4G20080, AT1G77420, GEM, RS2Z32, AT5G14720, AT3G01850, AT3G62710, SHW1, AT1G78910, AT1G54050, AT1G08390, AT5G62370, AT1G64590, NDPK2, SK20, AT3G52070, AT2G01810, AT3G57010, AT5G27390, AT3G28695, AT5G51900,
UDG4, AT3G05937, AT3G49210, RLK, AT4G34690, PEX13, AT5G44230, EPS1, AT5G62650, AT5G49700, AT5G22780, AT1G44920, AT4G03950, IMS1, AT1G04590, TIM9, OGG1, UBP20, PDC2, AT2G25800, AT3G60200, AT5G10060, AT2G36240, PHOT2, PSBO2,
AT3G03890, WRKY38, APTX, AT1G11280, AT5G56940, AT4G23540, AT5G04885, SEN1, AT1G29290, AT1G68200, AT1G02813, UBP7, AT3G17626, AT5G65170, AT5G60460, AT1G11125, TOM3, EMB2771, AT3G17720, AT1G21670, AT4G03610, AT4G38225, AT1G42480, MSH7, BON2,
AT4G08580, AT1G65570, LPA3, AT2G02410, AT5G15070, AT1G02550, AT1G05136, ROF1, FWA, AT2G21195, AT2G37585, TERT, EMB1789, AT3G61560, AT1G47655, AT5G58480, RBL10, AT4G00085, AT4G03460, AT2G20060, AT1G01250, AT1G53780, AT1G71410, HL, TT5,
PGP1, NTRA, TRM25, AT4G17930, AT1G72170, DEG6, AT3G05470, DELTA-OAT, AT5G11660, PTP1, AT3G02430, AT5G14790, ADK1, AT1G10330, AT1G78990, UNE18, AT3G01430, DER2.1, MBD9, AT2G15630, AT5G56140, PPa4, AT5G03660, GH9B18, AT1G67360,
AT1G65030, AT5G45700, HIT3, AT5G05480, AT3G28700, AT3G26700, WOX1, MBD4, AT5G44540, AT2G23348, ARFD1A, AT3G59300, AT4G10130, NIMIN-2, AT1G32520, Phox4, AT4G25386, AT4G13550, MRH2, AT2G16510, BGAL3, AT2G19410, AT4G05270, AT4G09810, AT5G57410,
AT1G05860, AT2G40760, AT1G07020, SYP21, AT5G05240, AT4G29400, AT1G65950, AT5G25800, AT1G62490, AT2G08986, DPA4, RBL1, AT1G74330, NET3A, AT5G11550, AT1G02710, AT5G42950, AT1G71290, AT4G15030, AT5G65570, VAB1, RSW10, AT5G67010, PSAE-2, AT1G34630,
AT3G60980, AT1G72790, LPP2, AT3G06142, ARR3, AT3G03920, AT4G12290, ADS2, AT2G40200, RLP38, ERL1, AT1G78265, AT3G26115, AT5G55580, AT5G27980, AT1G65230, AT3G17620, AT5G53310, AT1G73710, AT5G27400, AT2G35900, AT4G39240, AT1G32920, FRS2, AT2G15695,
OWL1, AT3G50270, MRPL11, AT3G48550, MEE50, AT1G11572, RARE1, SULA, AT5G19370, IQD5, AT2G11005, HB26, AT1G68950, AT5G16375, AT1G19230, PSBW, AT1G76960, AT5G43960, YUC7, U2AF35B, AT5G54870, AT1G07500, MAPKKK17, AT1G69070, AT3G10680,
AT5G11310, AT5G53588, BARD1, AT1G11630, RAE1, AT2G15440, APG10, AT4G36750, AT4G05090, AT5G20890, AT1G29470, P4H2, AT2G34970, AT4G29560, AT5G40645, AT2G43140, AT1G04930, AT5G54830, ASP1, AT3G18310, AT2G32415, AT1G66900, AT2G44630, LBD27, BRCC36A,
KUF1, PID2, ACD2, AT2G46290, ATRER1C1, EULS3, AT2G17972, AT3G15940, AT1G78750, AT1G53760, AT5G20580, AMT1;3, FUS9, AT2G02061, HEB1, ELF9, SELT, AT2G21700, TAPX, AT3G23460, AT5G05550, AT4G30872, XXT5, AT5G24570, AT3G04890,
AT2G33180, AT5G64640, AT4G10750, AT2G04390, AT1G26100, AT1G32690, ELF5A-3, AT3G55790, AT4G10270, PRA1.E, AT3G23940, AT1G06630, UGT78D2, YSL6, AT1G76880, UNE11, AT1G66540, BSK1, CAX2, AFH14, HOS15, PFK2, DGR2, AT5G01670, AT3G49830,
AT1G30130, AT5G25400, AT5G48590, FIP2, HAP6, AT4G08593, SAMBA, PERK11, AT4G12334, AT3G43583, AtATG18a, AT2G27480, PCN, AT3G61825, AT1G52750, PR4, HDT4, ARI8, AT5G62580, AT5G15060, QC, KAT3, ENODL16, AT2G23060, PAH2,
AT1G12500, WRKY7, AT4G15840, AT5G38730, AT5G02240, AT4G33985, AT2G35410, SYN1, UGLYAH, ANT1, FRS6, AT3G48950, AT5G37480, UBP18, AT3G27640, SAP, LRS1, AT2G01680, AT1G35461, AT5G22700, HAG1, ERF11, AT3G62810, CRK7, AT5G07152,
AT1G77480, AT5G17070, GIK, AT1G71370, AT5G61490, AT1G51172, AT5G18650, NRAMP2, MTO2, AT3G15055, AMP1, LOH1, AT4G38670, AT2G17442, AT1G20110, GPDHC1, AT3G52105, AT5G35930, AT1G55365, ATMAP4K ALPHA1, AT1G74410, AT4G22530, AT5G61412, AT2G44640, MED10A,
AT5G41980, AT1G12030, CID13, AT2G01023, FHIT, AT5G58210, AT1G78450, AT5G43245, AT5G62840, AT3G09410, AT5G24450, TRXF1, JLO, AT5G04810, AT2G21290, AT3G57470, AT4G10950, CRR21, AT2G20250, AT5G32470, AT2G04790, NFD6, FKBP15-2, LACS6, AT3G54630,
TLP2, AT3G21805, AT5G16420, AT5G02870, FZL, SGR9, AT5G44760, AT1G27990, AT1G57630, AT1G16680, NAC089, AT3G59068, RKF3, AT3G07340, AT5G42140, AT5G04800, CEN2, AT1G33250, AT1G53290, AT1G72530, AT5G38197, EPC1, AT3G52390, AT5G40720, LSP1,
AT2G40820, PTR1, AT3G49490, TOC64-V, CalS7, HSF1, SDH4, AT3G60897, AT2G35540, LUL4, CKX7, AT5G35570, AT5G51110, AT1G02160, AT2G16019, AT2G42670, AT3G26147, ATH9, AT2G41130, ABCB1, SUVH3, AT5G45920, AT1G52320, AT2G16020, AT3G58676,
AT1G30730, AT1G10320, AK-HSDH II, AT5G22620, ROC3, AT3G44400, AT1G15060, AT3G13280, PERK14, AT1G32290, SPPL5, OFP12, ARL1, AT5G28750, KRP2, AT1G09580, AT1G29950, ORP1A, AT5G11840, PERK3, AT1G67470, AT4G31830, MTHFR2, AT4G13500, MSL6,
Fes1C, AT5G26180, AT3G50790, AT4G28230, AT4G02760, ATL43, GLDH, AT5G43420, AT4G02725, AT2G44660, LUL2, AT3G62840, AT5G11980, TEX1, AT1G64450, IBR3, CAK4, AT3G27870, PSAH-1, AT5G42765, AT1G65070, AT5G65560, AT4G31430, AT4G30880, SEN2,
AT5G22730, AAE5, LUL3, AT1G77890, FtsHi1, AT4G34310, AT2G40020, AT2G27680, AT3G54510, AT4G05370, AT3G28950, DHAR3, AT2G34360, AT2G31410, AT2G04230, NF-YC1, AT1G30260, AT1G27135, AT2G03740, AT3G09585, AT4G39560, WRKY24, CXIP4, AT1G55030, AT3G09570,
AT3G06980, AT3G50140, AT5G25070, AT5G21125, AT1G77405, AT3G46750, AT3G42660, AT1G24290, OTP43, AT4G35910, AT3G22070, AT4G15750, AT1G72810, AT1G02890

Regulon: ESE3 binding targets
Family: AP2EREBP
Product: Integrase-type DNA-binding superfamily protein
GEO sample: GSM1925116
